Organism: Mus musculus
Source: miEAA, GO Annotations indirect mature

microRNAs (1):
mmu-miR-122-5p

microRNA set: glycerophosphoinositol glycerophosphodiesterase activity (GO:0047395)
